Organism: Mus musculus
Source: miEAA, miRTarBase mature

microRNAs (2):
- mmu-miR-129-5p
- mmu-miR-450b-5p

microRNA set: Gm15455
